AUP1 (Homo sapiens): relations recorded in curated interaction databases

AUP1 interacts with ABCB6 (BioGRID) [PMID 33961781]; ABRAXAS2 (IntAct/BioGRID) [PMID 26186194, 28514442, 33961781]; ACBD5 (BioGRID) [PMID 34079125]; ACSF3 (BioGRID) [PMID 21857022]; ADIPOR2 (BioGRID) [PMID 35993436]; AKAP1 (BioGRID) [PMID 34079125]; AMFR (BioGRID) [PMID 23223569, 32614325]; ANPEP (BioGRID) [PMID 34709727]; APLNR (BioGRID) [PMID 33961781]; APOB (IntAct/BioGRID) [PMID 26186194, 28183703, 28514442, 33961781]; AQP3 (BioGRID) [PMID 33961781]; ARF6 (BioGRID) [PMID 34079125]; ARL13B (BioGRID) [PMID 35844135]; ATG12 (IntAct/BioGRID) [PMID 17353931]; ATP12A (BioGRID) [PMID 33961781]; ATP13A3 (BioGRID) [PMID 33961781]; ATP1A3 (BioGRID) [PMID 33961781]; ATP2A1 (BioGRID) [PMID 34079125]; B3GAT1 (BioGRID) [PMID 34079125]; BCAP31 (BioGRID) [PMID 34079125]; BIRC3 (BioGRID) [PMID 30948266]; BRF2 (IntAct) [PMID 17353931]; CA9 (BioGRID) [PMID 28692057]; CANX (IntAct/BioGRID) [PMID 29568061, 35271311]; CAPRIN2 (IntAct/BioGRID) [PMID 22119785].
AUP1 interacts with CCNF (BioGRID) [PMID 36114006]; CDC42 (BioGRID) [PMID 31871319]; CFTR (IntAct/BioGRID) [PMID 26618866, 36012204]; CIT (BioGRID) [PMID 31586073]; CKAP4 (BioGRID) [PMID 34079125]; CKAP5 (IntAct/BioGRID) [PMID 22119785]; CLEC16A (BioGRID) [PMID 36538041]; CLEC4D (BioGRID) [PMID 34709727]; CLEC4E (BioGRID) [PMID 34709727]; CLN3 (IntAct/BioGRID) [PMID 20562859, 23464991]; CLN6 (IntAct) [PMID 30177828]; CMKLR1 (BioGRID) [PMID 33961781]; CUL3 (BioGRID) [PMID 35563538]; CYLD (BioGRID) [PMID 29291351]; DDOST (BioGRID) [PMID 21857022]; DEPTOR (BioGRID) [PMID 35216969]; DERL1 (BioGRID) [PMID 34079125]; DHFR2 (BioGRID) [PMID 34079125]; DIP2B (IntAct/BioGRID) [PMID 22119785]; DNAJC1 (BioGRID) [PMID 33957083]; DNAJC25 (BioGRID) [PMID 33957083]; DUSP6 (BioGRID) [PMID 28675297]; EDEM1 (BioGRID) [PMID 32423001]; EGLN3 (BioGRID) [PMID 26972000]; ELOVL5 (BioGRID) [PMID 34079125].
AUP1 interacts with EMD (BioGRID) [PMID 34079125]; EP300 (BioGRID) [PMID 33742100]; ERGIC1 (BioGRID) [PMID 34079125]; ERGIC2 (BioGRID) [PMID 34079125]; ESR1 (IntAct/BioGRID) [PMID 31527615]; ESR2 (BioGRID) [PMID 29509190]; F2RL1 (BioGRID) [PMID 33961781]; FAF2 (DIP/BioGRID) [PMID 18711132, 21857022, 26389662]; FAM20C (BioGRID) [PMID 32149426]; FBXO32 (BioGRID) [PMID 33462405]; FBXO6 (BioGRID) [PMID 22268729]; FBXW11 (BioGRID) [PMID 25515538]; FFAR1 (BioGRID) [PMID 33961781]; FKBP8 (BioGRID) [PMID 32877691]; FNTB (IntAct/BioGRID) [PMID 26186194, 28514442, 33961781]; GJA1 (BioGRID) [PMID 34079125]; GJD3 (BioGRID) [PMID 34079125]; GPAT4 (BioGRID) [PMID 33961781]; GPR12 (BioGRID) [PMID 33961781]; GPR182 (BioGRID) [PMID 33961781]; GPR35 (IntAct/BioGRID) [PMID 28298427, 33961781]; GPR45 (BioGRID) [PMID 33961781]; GPR55 (BioGRID) [PMID 33961781]; GRSF1 (BioGRID) [PMID 32645484]; H4C1 (BioGRID) [PMID 30804502].
AUP1 interacts with H4C11 (BioGRID) [PMID 30804502]; H4C12 (BioGRID) [PMID 30804502]; H4C13 (BioGRID) [PMID 30804502]; H4C14 (BioGRID) [PMID 30804502]; H4C15 (BioGRID) [PMID 30804502]; H4C16 (BioGRID) [PMID 30804502]; H4C2 (BioGRID) [PMID 30804502]; H4C3 (BioGRID) [PMID 30804502]; H4C4 (BioGRID) [PMID 30804502]; H4C5 (BioGRID) [PMID 30804502]; H4C6 (BioGRID) [PMID 30804502]; H4C8 (BioGRID) [PMID 30804502]; H4C9 (BioGRID) [PMID 30804502]; HMGCR (BioGRID) [PMID 23223569]; HNF4A (BIND) [PMID 14988562]; HRAS (IntAct) [PMID 30194290]; HSCB (IntAct/BioGRID) [PMID 28380382]; HSD17B11 (BioGRID) [PMID 34079125]; HSD3B7 (BioGRID) [PMID 34079125]; HSPA1A (BioGRID) [PMID 32687490]; HSPA1B (BioGRID) [PMID 32687490]; HSPA7 (BioGRID) [PMID 32687490]; HTRA2 (IntAct/BioGRID) [PMID 31617661]; IFITM3 (BioGRID) [PMID 34709727]; ILK (IntAct/BioGRID) [PMID 17353931].
AUP1 interacts with IMMP1L (IntAct/BioGRID) [PMID 31617661]; IMMP2L (IntAct/BioGRID) [PMID 31617661]; ITGA1 (BioGRID/HPRD) [PMID 12042322]; ITGA2 (BioGRID/HPRD) [PMID 12042322]; ITGA2B (BioGRID/HPRD) [PMID 12042322]; ITGA5 (BioGRID/HPRD) [PMID 12042322]; ITGAM (BioGRID/HPRD) [PMID 12042322]; ITGAV (BioGRID/HPRD) [PMID 12042322]; KBTBD4 (BioGRID) [PMID 33417871]; KCND3 (BioGRID) [PMID 17725712]; KIF14 (BioGRID) [PMID 31586073]; KPTN (BioGRID) [PMID 17353931]; KRAS (IntAct/BioGRID) [PMID 30194290, 30639242]; LAMP1 (BioGRID) [PMID 34079125]; LAMP2 (BioGRID) [PMID 34079125]; LAMP3 (BioGRID) [PMID 34079125]; LCK (BioGRID) [PMID 36736316]; LDAF1 (BioGRID) [PMID 33961781]; LMAN1 (BioGRID) [PMID 34079125]; LMBR1L (BioGRID) [PMID 31073040]; LMNA (BioGRID) [PMID 32344865]; LMNB1 (BioGRID) [PMID 34079125]; LNPK (BioGRID) [PMID 34079125]; LPAR2 (BioGRID) [PMID 33961781]; LPCAT1 (BioGRID) [PMID 21857022].
AUP1 interacts with LRRC59 (BioGRID) [PMID 34079125]; LRRN4CL (BioGRID) [PMID 33961781]; MAGEA6 (IntAct) [PMID 17353931]; MARCKS (BioGRID) [PMID 34079125]; MAX (BIND) [PMID 12808131]; MDC1 (BioGRID) [PMID 22990118]; MFSD4A (BioGRID) [PMID 33961781]; MYC (BIND/BioGRID) [PMID 12808131, 29467282, 36424410]; NDN (IntAct/BioGRID) [PMID 17353931]; NPC1 (BioGRID) [PMID 33144569]; NR3C1 (BioGRID) [PMID 31182584]; NRAS (IntAct/BioGRID) [PMID 30194290]; NTRK1 (BioGRID) [PMID 25921289]; NUP155 (BioGRID) [PMID 34079125]; NUP35 (BioGRID) [PMID 32344865]; OPRD1 (BioGRID) [PMID 23840749]; OPRK1 (IntAct/BioGRID) [PMID 23840749]; OPRM1 (IntAct/BioGRID) [PMID 23840749]; OS9 (DIP/BioGRID) [PMID 18711132, 21857022]; OTULINL (BioGRID) [PMID 31056421]; P2RY6 (IntAct/BioGRID) [PMID 30833792]; P2RY8 (BioGRID) [PMID 33961781]; PANX1 (BioGRID) [PMID 34079125]; PCMTD2 (BioGRID) [PMID 26186194]; PEX3 (BioGRID) [PMID 34079125].
AUP1 interacts with PHB1 (BioGRID) [PMID 27025967]; PLEKHA4 (BioGRID) [PMID 31091453]; POMK (IntAct/BioGRID) [PMID 32707033]; PRKDC (IntAct/BioGRID) [PMID 22119785]; PRKN (BioGRID) [PMID 35256949]; PTP4A1 (IntAct/BioGRID) [PMID 26186194, 28514442]; PTPN1 (BioGRID) [PMID 32877691]; PTPRO (BioGRID) [PMID 27432908, 28675297]; PXMP2 (BioGRID) [PMID 34079125]; RAB11A (BioGRID) [PMID 34079125]; RAB35 (BioGRID) [PMID 34079125]; RAB3B (BioGRID) [PMID 34079125]; RAB5A (BioGRID) [PMID 34079125]; RAB5C (BioGRID) [PMID 34079125]; RAB7A (BioGRID) [PMID 34432599]; RAB9A (BioGRID) [PMID 34079125]; RAC1 (BioGRID) [PMID 31871319]; RAC2 (BioGRID) [PMID 31871319]; RAC3 (BioGRID) [PMID 31871319]; RAMP3 (BioGRID) [PMID 33961781]; REEP5 (BioGRID) [PMID 34079125]; RHBDD1 (BioGRID) [PMID 31177093]; RHBDF2 (BioGRID) [PMID 31177093]; RHOA (BioGRID) [PMID 31871319]; RHOB (BioGRID) [PMID 31871319].
AUP1 interacts with RHOC (BioGRID) [PMID 31871319]; RHOD (BioGRID) [PMID 31871319]; RHOF (BioGRID) [PMID 31871319]; RHOG (BioGRID) [PMID 31871319]; RHOH (BioGRID) [PMID 31871319]; RHOJ (BioGRID) [PMID 31871319]; RHOT2 (BioGRID) [PMID 32877691]; RMDN3 (BioGRID) [PMID 32877691]; RND2 (BioGRID) [PMID 31871319]; RNF11 (IntAct/BioGRID) [PMID 15231748]; RNF114 (IntAct/BioGRID) [PMID 26186194, 28514442, 33961781]; RNF139 (BioGRID) [PMID 23223569]; RNF26 (BioGRID) [PMID 32614325]; RNF4 (BioGRID) [PMID 29180619]; RPN1 (BioGRID) [PMID 34079125]; RPN2 (BioGRID) [PMID 21857022, 34079125]; S1PR4 (BioGRID) [PMID 33961781]; SEC61B (BioGRID) [PMID 34079125]; SEC62 (BioGRID) [PMID 34079125]; SEC63 (BioGRID) [PMID 33957083]; SEL1L (IntAct/DIP/BioGRID) [PMID 18711132, 21857022, 22119785, 28827405]; SLC15A3 (IntAct/BioGRID) [PMID 30833792]; SLC16A11 (IntAct) [PMID 28666119]; SLC1A1 (BioGRID) [PMID 33961781]; SLC25A46 (BioGRID) [PMID 32877691].
AUP1 interacts with SLC2A1 (BioGRID) [PMID 33961781]; SLC38A1 (IntAct) [PMID 25561175]; SPNS1 (BioGRID) [PMID 33961781]; SPTLC1 (BioGRID) [PMID 21857022]; SSR1 (BioGRID) [PMID 34079125]; ST7 (BioGRID) [PMID 29395067]; STIM1 (BioGRID) [PMID 34079125]; STING1 (IntAct) [PMID 29251827]; STT3B (BioGRID) [PMID 21857022]; STX4 (BioGRID) [PMID 34079125]; STX7 (BioGRID) [PMID 34079125]; SURF4 (IntAct/BioGRID) [PMID 22119785]; SYVN1 (IntAct/BioGRID) [PMID 21857022, 22119785, 28827405, 31056421]; TAF1 (BIND) [PMID 12808131]; TAP1 (BioGRID) [PMID 33961781]; TCTN2 (IntAct/BioGRID) [PMID 26638075]; TCTN3 (IntAct/BioGRID) [PMID 26638075]; TGOLN2 (IntAct/BioGRID) [PMID 29568061]; TMEM17 (IntAct/BioGRID) [PMID 26638075]; TMEM216 (IntAct/BioGRID) [PMID 26638075]; TMEM248 (IntAct/BioGRID) [PMID 26496610]; TMPO (BioGRID) [PMID 34079125]; TMPRSS11B (BioGRID) [PMID 34709727]; TMPRSS2 (BioGRID) [PMID 34709727]; TMPRSS4 (BioGRID) [PMID 34709727].
AUP1 interacts with TMT1A (BioGRID) [PMID 34079125]; TRIM28 (BioGRID) [PMID 29955894]; TRIM67 (BioGRID) [PMID 36215168]; TSPAN3 (BioGRID) [PMID 33961781]; TUBA1C (IntAct/BioGRID) [PMID 26496610]; TUBG1 (IntAct/BioGRID) [PMID 26496610]; UBC (BioGRID) [PMID 21857022, 31699778, 33141564]; UBE2E3 (IntAct) [PMID 19549727]; UBE2G2 (IntAct/BioGRID) [PMID 17353931, 21127063, 21857022, 22119785, 23223569, 32296183 and 1 more]; UBE2J1 (DIP/BioGRID) [PMID 18711132, 20435896, 21857022]; UBL4A (BioGRID) [PMID 23246001]; UNC93B1 (IntAct/BioGRID) [PMID 30833792]; VCP (BioGRID) [PMID 21857022, 29540532, 35271311]; VIPR1 (BioGRID) [PMID 33961781]; VIPR2 (BioGRID) [PMID 33961781]; ZRANB1 (BioGRID) [PMID 35944360].
AUP1 is in a complex with BSG (CORUM) [PMID 28411238]; DERL2 (CORUM) [PMID 28411238]; ERLEC1 (CORUM) [PMID 28411238]; ERLIN2 (CORUM) [PMID 28411238]; FAF2 (CORUM) [PMID 18711132, 28411238]; FAM8A1 (CORUM) [PMID 28411238]; HSP90B1 (CORUM) [PMID 28411238]; HSPA5 (CORUM) [PMID 28411238]; OS9 (CORUM) [PMID 18711132, 28411238]; SEL1L (CORUM) [PMID 18711132, 28411238]; SYVN1 (CORUM) [PMID 28411238]; UBE2J1 (CORUM) [PMID 18711132, 28411238].